Ssbp3
Mus musculus, miEAA, NPInter mature

microRNAs (19):
mmu-miR-6382, mmu-miR-130b-3p, mmu-miR-144-3p, mmu-miR-6539, mmu-miR-488-3p, mmu-miR-409-3p, mmu-miR-721, mmu-miR-301b-3p, mmu-miR-6389, mmu-miR-708-5p, mmu-miR-6341, mmu-miR-301a-3p, mmu-miR-28a-5p, mmu-miR-433-3p, mmu-miR-206-3p, mmu-miR-128-3p, mmu-miR-802-5p, mmu-miR-22-3p, mmu-miR-1a-3p
